Organism: Homo sapiens
Source: miEAA, HMDD precursor

microRNAs (1):
hsa-mir-145

microRNA set: Obstructive Sleep Apnea
